Kinase: IKBKB (inhibitor of nuclear factor kappa B kinase subunit beta)
Organism: Homo sapiens
Source: KEA3, prePPI library
Content: binding partners predicted by PrePPI

Interacting proteins (1159):
AAK1 ABCC1 ABI1 ABL1 ABRA ACAP1 ACAP2 ACD ACIN1 ACTC1 ACTG1 ACVR1 ACVR1B ACVR1C ACVR2A ADA ADAM17 ADD1 ADNP ADRA1A ADRB2 AGAP1 AGAP5 AGAP7P AGER
AGT AIDA AKAP1 AKT1 AKT2 AKT3 AKTIP ALDOA ALG13 ALK AMH ANAPC4 ANAPC5 ANK3 ANKFY1 ANKHD1 ANKIB1 ANKK1 ANKLE2 ANKMY2 ANKRA2 ANKRD10 ANKRD13C ANKRD16 ANKRD17
ANKRD2 ANKRD26 ANKRD27 ANKRD28 ANKRD30B ANKRD37 ANKRD44 ANKRD49 ANKRD52 ANKRD54 ANKRD6 ANKS1A ANKS6 APBB1IP APC API5 APOA5 APP AR ARAF ARHGDIA ARHGEF11 ARHGEF18 ARHGEF2 ARHGEF28
ARNT ARRB2 ASAP1 ASB1 ASB10 ASB3 ASB7 ATG5 ATM ATP1A1 ATP1A2 ATP5F1B ATR AURKA AURKC AXIN1 AZI2 B2M BAG1 BAG3 BAG6 BARD1 BAX BCL10 BCL2
BCL2L1 BCL2L11 BCL3 BCL6 BECN1 BFAR BIRC2 BIRC3 BIRC6 BIRC7 BLK BLMH BMPR1A BMPR1B BMPR2 BPHL BRAF BRAP BRCA1 BRD4 BRF2 BRSK2 BTK BTRC BUB1B
BUB3 C1QBP CAB39 CACNA1A CACNA1S CALCRL CALD1 CAMK1 CAMK1D CAMK2A CAMK2D CAMK2G CAMK4 CAMKK1 CAMKK2 CAMTA2 CANT1 CARD11 CARD8 CASK CASP1 CASP10 CASP2 CASP3 CASP4
CASP6 CASP8 CASQ2 CAT CAV3 CC2D1A CCAR2 CCN2 CCNA2 CCNB1 CCNB2 CCND1 CCND2 CCND3 CCNE1 CCNG1 CCNI CCNL2 CCNT1 CCNY CD40 CD44 CD7 CD74 CDC37
CDC42BPA CDC42BPB CDC7 CDH1 CDK1 CDK10 CDK11A CDK12 CDK13 CDK14 CDK16 CDK17 CDK2 CDK3 CDK4 CDK5 CDK6 CDK7 CDK8 CDK9 CDKL1 CDKL2 CDKL3 CDKN1A CDKN2A
CDKN2D CEBPG CELF1 CERS5 CERT1 CFL1 CFLAR CHEK2 CHRNA1 CHRNB4 CHRND CHUK CILK1 CIT CITED2 CLK1 CLK2 CLK3 CLK4 CLN8 CLTC CNKSR3 CNOT4 CNPPD1 COBL
COPS3 COPS4 COPS5 COPS7A COQ8A CORO1A CREB1 CREBBP CREBZF CRK CRKL CRYAB CSF2RA CSF2RB CSK CSNK1A1 CSNK1D CSNK1E CSNK1G1 CSNK1G2 CSNK1G3 CSNK2A1 CSNK2B CTNNA1 CTNNB1
CTR9 CTTNBP2 CUEDC2 CUL1 CUL3 CUL4A CYLD DAG1 DAPK1 DAPK3 DAXX DBNL DCLK1 DCP1B DDR1 DDR2 DDX42 DEDD DENND2B DFFA DHCR24 DIPK2A DMPK DNAJA3 DPP4
DRD3 DTNA DUSP1 DUSP10 DYRK1A DYRK1B DYRK2 DYRK3 EDA EDA2R EDF1 EEF1A1 EEF1D EEF2 EEF2K EGFR EGLN3 EIF2AK1 EIF2AK2 EIF2AK3 EIF2AK4 EIF2S1 EIF3H ELAVL1 ELP1
ELP2 EML4 EMX1 EP300 EPB41 EPB41L2 EPB41L4A EPB41L5 EPHA1 EPHA3 EPHA4 EPHB1 EPHB4 EPHX1 EPRS1 EPS8 EPS8L2 EPS8L3 ERBB2 ERBB3 ERBB4 ERC1 ERCC5 ERCC6 ERN1
ERN2 ESR1 ESYT2 ETS1 EZR F2R FAF1 FANCA FANCC FANK1 FARP2 FBXW11 FBXW2 FBXW4 FCMR FEM1B FEM1C FER FES FGFR1 FGFR2 FGFR3 FGR FH FKBP1A
FKBP1B FKBP4 FKBP5 FLII FLNA FLNC FLT1 FN1 FOS FOXA1 FOXO1 FOXO3 FOXP3 FRK FRMD4B FRMD8 FUT8 FYN G3BP2 GAA GABPB2 GAK GGA2 GGA3 GIMAP5
GIT2 GJA1 GJA5 GJC1 GLI3 GLS GNAI2 GNAS GNB1 GPAM GRB2 GRK1 GRK2 GRK3 GRK4 GRK5 GRK6 GRK7 GSK3A GSK3B GSTP1 GTF2A2 GTPBP4 GUCY2C HACD3
HACE1 HCAR2 HCFC1 HCK HCLS1 HDAC1 HDAC2 HDAC3 HDAC4 HDAC6 HERPUD1 HERPUD2 HGS HIF1A HIPK1 HIPK2 HIPK3 HMGB1 HMGB2 HNRNPA2B1 HNRNPR HNRNPU HOMER1 HOMER3 HOXA5
HOXB6 HRAS HSP90AA1 HSP90AB1 HSP90B1 HSPA1L HSPA4 HSPA5 HSPA8 HSPA9 HSPB1 HSPD1 HTT ICAM1 IFNG IGF1R IK IKBKB IKBKE IKBKG IL2 IL2RA IL4 IL6 IL6R
IL6ST IL7R ILK ILRUN INHBA INPP5D INPPL1 INS INSR INVS IQGAP1 IRAK1 IRAK2 IRAK3 IRAK4 IRF3 IRF4 IRS1 ITCH ITGA2 ITGA4 ITGB5 ITK ITPR1 ITPR3
ITSN2 JAK1 JAK2 JAK3 JMY JUN JUP KALRN KDM1A KEAP1 KIDINS220 KIT KITLG KLHL20 KLHL41 KLHL42 KMT2E KRAS KRIT1 LASP1 LATS1 LATS2 LCK LDB1 LDLRAP1
LGALS1 LGALS9 LHX4 LIMK1 LIMK2 LIPA LRPAP1 LRRK1 LRSAM1 LY96 LYN LYST LYZ MADD MAK MALT1 MAP1B MAP2K1 MAP2K2 MAP2K3 MAP2K4 MAP2K5 MAP2K6 MAP2K7 MAP3K1
MAP3K10 MAP3K11 MAP3K12 MAP3K13 MAP3K14 MAP3K2 MAP3K20 MAP3K21 MAP3K3 MAP3K4 MAP3K5 MAP3K6 MAP3K7 MAP3K8 MAP3K9 MAP4K1 MAP4K2 MAP4K3 MAP4K4 MAP4K5 MAPK1 MAPK11 MAPK14 MAPK3 MAPK6
MAPK8 MAPK8IP3 MAPK9 MAPKAPK2 MAPKAPK3 MAPKAPK5 MAPRE1 MARK1 MARK2 MARK3 MARK4 MAST1 MAST2 MAST3 MAST4 MASTL MAVS MB MBD1 MCL1 MEF2C MELK MEN1 MEOX2 MERTK
MGST1 MIB1 MIB2 MID1 MIER1 MINK1 MKNK1 MKNK2 MPHOSPH8 MPST MPZL1 MSN MSX1 MTDH MTOR MUC1 MUL1 MYBPH MYC MYD88 MYH10 MYL1 MYL3 MYLIP MYLK
MYLK2 MYOF MYOM2 NAA20 NBN NBR1 NCF1B NCOA3 NCOR1 NDFIP2 NEDD4 NEDD4L NEK1 NEK10 NEK11 NEK2 NEK3 NEK4 NEK6 NEK7 NEK8 NEK9 NF2 NFAM1 NFKB1
NFKB2 NFKBIA NFKBIB NFKBID NFKBIZ NGFR NHERF4 NIM1K NKIRAS2 NKX2-3 NKX2-5 NKX3-2 NLK NLRC3 NLRC5 NLRP2 NLRX1 NME1 NME2 NME6 NMI NOD1 NOD2 NOS1 NOTCH1
NOTCH2 NPM1 NR0B1 NR2C2 NR4A2 NRAS NRBP1 NRBP2 NSMAF NTRK1 NTRK2 NUAK1 NUAK2 NUB1 NUP50 OGA OSTF1 OTUD3 OTUD4 OTUD7B OXSR1 P2RX4 P2RX7 PAK1 PAK2
PAK3 PAK4 PAK5 PAK6 PAN2 PARP1 PASK PBX1 PDCD10 PDGFRA PDPK1 PDPK2P PEA15 PEAK1 PEBP1 PELI1 PEX14 PGAM2 PHIP PHKG2 PIK3CA PIK3CG PIK3R2 PIK3R4 PILRB
PIM1 PIM2 PIM3 PINK1 PKM PKMYT1 PKN1 PKN2 PKN3 PKNOX1 PLA2G1B PLA2G6 PLCG2 PLK1 PLK2 PLK3 PLK4 POLDIP3 POMK PPARG PPARGC1A PPIE PPM1A PPM1B PPP1CA
PPP1R12A PPP1R12B PPP1R13B PPP1R15A PPP1R16A PPP2CA PPP2R1A PPP2R3C PPP5C PPWD1 PRAG1 PRDX1 PRDX2 PRDX3 PRDX4 PRKAA1 PRKAB1 PRKACA PRKACB PRKACG PRKAR1A PRKAR2A PRKAR2B PRKCA PRKCB
PRKCD PRKCE PRKCG PRKCH PRKCI PRKCQ PRKCSH PRKCZ PRKD1 PRKD2 PRKD3 PRKDC PRKG1 PRKG2 PRKN PRKX PRKY PRP4K PRPF8 PSEN1 PSEN2 PSKH1 PSKH2 PSMD10 PTEN
PTK2 PTK2B PTK6 PTPN11 PXK PXN PYCARD PYGL RAB27A RAB5A RABL3 RAD23A RAD23B RAF1 RAI14 RAN RANBP2 RANGAP1 RAP1A RAP1B RARA RASA1 RB1 RB1CC1 RBBP4
RBCK1 RBL1 RBL2 RBM22 RBM5 REL RELA RFFL RGL2 RHEBL1 RHOA RHOC RHOH RHOT2 RICTOR RIOK3 RIPK1 RIPK2 RIPK3 RIPK4 RNASEL RNF25 RNF26 RNF31 RNF34
RNF4 ROCK1 ROCK2 RPA1 RPL23A RPL27A RPS14 RPS17 RPS19 RPS2 RPS24 RPS27A RPS27L RPS3 RPS6 RPS6KA1 RPS6KA2 RPS6KA3 RPS6KA4 RPS6KA6 RPS6KB1 RPS6KB2 RPS6KC1 RPS6KL1 RPTOR
RRAS2 RSF1 RTF2 RTN4 RYK RYR2 S100A4 SASH1 SBK2 SCYL2 SCYL3 SDC1 SDE2 SERBP1 SETD5 SF3A1 SFN SFPQ SGK3 SGSM3 SH2B2 SH3BP4 SH3GLB1 SH3GLB2 SH3RF1
SHARPIN SHC1 SIGIRR SIK1 SIK2 SIK3 SIN3A SIRT1 SIVA1 SIX4 SKI SKIL SLC25A13 SLC25A22 SLC30A4 SLK SLMAP SMAD1 SMAD2 SMAD3 SMAD4 SMAD7 SMARCA4 SMARCB1 SMARCC1
SMARCD3 SNIP1 SNRK SNTB1 SOCS1 SOCS2 SOCS3 SOCS4 SOCS5 SOD1 SON SORBS1 SORBS3 SOX6 SP1 SP100 SPI1 SPTAN1 SPTBN1 SQSTM1 SRC SRF SRI SRP72 SRPK1
SRPK2 SRSF1 SS18 STAMBP STAP2 STAT1 STAT2 STAT3 STAT5A STAT5B STAT6 STIM1 STIM2 STK11 STK16 STK17B STK24 STK25 STK26 STK3 STK31 STK32B STK32C STK35 STK36
STK38 STK38L STK39 STK4 STK40 STRADA STRADB STX6 SUMO1 SUMO2 SUMO3 SYK TAB1 TAB2 TAF4 TAF6 TAF6L TAFAZZIN TAL1 TANC1 TANC2 TANK TAOK1 TAOK2 TAOK3
TAPBP TARS1 TAX1BP1 TBCE TBCK TBK1 TCAP TCEA1 TCERG1 TCF7L2 TECPR2 TEK TENT4A TESK2 TFAP2C TFG TGFB1 TGFBR1 TGFBR2 THRA TICAM1 TIMM50 TIRAP TLK1 TLK2
TLN1 TLN2 TLR2 TLR3 TLR4 TLR7 TLR9 TMUB2 TMX1 TNF TNFAIP3 TNFRSF10B TNFRSF11A TNFRSF13B TNFRSF13C TNFRSF1A TNFRSF8 TNFSF10 TNFSF11 TNFSF13B TNFSF14 TNIK TNIP2 TNK2 TNKS
TNKS2 TNNC1 TNNC2 TNNI1 TNNI2 TNNI3 TNNI3K TNNT1 TNNT3 TP53 TP53BP2 TP63 TP73 TPM1 TPX2 TRADD TRAF1 TRAF2 TRAF3 TRAF3IP2 TRAF4 TRAF5 TRAF6 TRAF7 TRAPPC9
TRIB1 TRIB2 TRIB3 TRIM13 TRIM16 TRIM21 TRIM27 TRIM28 TRIM38 TRIM40 TRIO TRPA1 TRPC4AP TRPM6 TSC1 TSC2 TSHZ3 TSSK1B TSSK4 TSSK6 TTBK2 TTN TUBA1A TUBB TUBB2B
TUBB4A TUBB4B TUT4 TXK TXNIP TYK2 UACA UBA2 UBC UBD UBE2D1 UBE2D2 UBE2D3 UBE2G2 UBE2I UBE2J1 UBE2K UBE2N UBE2V1 UBFD1 UBL4A UBL4B UBQLN1 UBQLN2 UBTD1
UBTD2 UHMK1 UHRF2 ULK1 ULK2 ULK3 ULK4 USP10 USP13 USP2 USP21 USP24 USP25 USP3 USP4 USP40 USP47 USP48 USP5 USP7 USP9X UTRN VAPA VARS1 VAV1
VCL VCP VDAC1 VEGFA VEGFB VHL VPS36 VPS54 VRK3 VSIR VTN WAPL WDR1 WDR11 WDR43 WEE1 WNK1 WNT5A XIAP XPA XRCC1 XRCC4 XRCC5 YWHAB YWHAE
YWHAG YWHAH YWHAQ YWHAZ ZAP70 ZC3H8 ZDHHC13 ZDHHC17 ZEB2
